Organism: Homo sapiens
Source: Enrichr library DepMap WG CRISPR Screens Broad CellLines 2019
Set type: genes whose CRISPR knockout reduces the fitness of a cancer cell line
Resource: https://depmap.org/

Genes (332):
DDX39A, VPS72, RBM33, STAMBP, PFDN4, CHRND, ARHGEF26, SDHAF1, COP1, TBC1D20, LCN6, GAB2, TOX4, DIDO1, IPO5, DPM1, LIN52, GET4, OPA1, ZC3H13, UBE2Q2P16, CCDC180, KMT2D, C16orf95, UCN,
HNF4G, COX4I1, TUBD1, PAICS, OTOP2, FGFR1OP2, MED27, USH1G, TM6SF2, MAPKAP1, RBM18, ATN1, TMED10, ANKRD11, MUC20, CHTF18, DLGAP5, ESRRA, PRKCZ, PUM1, ATIC, GPHRA, GFPT1, MIMS1, ACTR3,
MGAT1, MYB, ILK, WDR48, KRTAP10-9, TIPRL, SPTSSA, HNF1A, SLC3A2, RPIA, ZNF133, HAPLN4, CBLN1, GGT1, ARID1B, CTBP2, FBXO7, DPH2, MS4A8, ELOF1, OBP2A, LST1, GPATCH1, LIG1, SPAG5,
SUCO, NSRP1, STK11, HAPLN2, IGFALS, MARK2, PARD6B, DCPS, GART, TSSK6, POTEH, TNPO1, HNRNPA2B1, RSPH10B2, CAMLG, GDI2, CHAMP1, PTDSS1, BET1, GOLGA2, ABT1, PRKCI, ARF1, SNRPB2, GGNBP2,
KLF5, TMEM208, MXRA7, WDR83, AMD1, COMMD5, CEP55, TBP, ACSL3, CIZ1, GOLGA8N, UPF3A, STN1, RAB10, CDK10, NDUFB7, DLD, MYLK2, MEX3A, MINDY2, NBPF15, ITGAV, ABCB10, CIMIP2A, WDR83OS,
MAP2K7, FPGS, PCNX3, FAAP100, CS, PTAR1, ATP6V0D1, TMEM167A, APOC1, MAP3K11, RBM47, PRP4K, GEMIN2, ACLY, SRD5A3, SRM, UAP1, BLTP2, SLC7A1, CCDC12, ABHD17A, SLC1A5, CLPS, LINC02875, RPL26L1,
RBM15, LSM14A, IER3IP1, PTMA, ZNF335, TAF4, DFFB, IRF2BP2, TSC22D2, EMC6, BRAT1, GGN, FUBP1, HOMER3, CAD, ARMC6, ERP44, DDRGK1, NFYA, CCP110, UXS1, SOX10, TEKT2, ZDHHC7, FANCF,
FAM219A, FNDC10, RHPN1, DPPA2, IPPK, STT3B, SAP130, TRIP13, UBE2C, IRS2, KEAP1, XYLT2, DPH1, TEPSIN, CCDC137, TAF3, PTP4A2, KLHDC8A, C8orf33, ADAT3, ZNHIT1, MTHFD1, EXOC2, QRICH1, TRMT6,
CHRNG, LIMS1, SEC23IP, SREBF1, FAM229A, ZNF469, ZNF658, CDS2, SPDYE1, HCRTR1, POC1A, COX18, VTI1B, KRT17, C19orf25, FOXL2, SYT15, OGDH, CARM1, ADSS2, SLC35E2A, PXN, RRP36, ZC3H11A, LENG1,
RAB18, FDX1, DROSHA, UFSP2, CHKA, GTF3C3, C19orf67, MMP17, TVP23C, ODR4, UBIAD1, NMNAT1, PDCL, DGCR6, SCNN1D, SIVA1, GTF2H2, ZNF506, METTL23, KIF18B, SLC4A7, DDX39B, COX19, SSB, ATP5MG,
CHTOP, PFAS, FBXO11, TMEM240, GANAB, OR2A4, ATP1B3, SCYL1, MICB, TSSK3, CDK4, STT3A, NR0B2, TRAF2, RFK, AP3B1, BRD2, CCDC27, DNMT1, RDH10, ZNF511, MYRF, ABCG1, RPS26, UBE2J2,
NCOA6, FOSL1, SCRT1, CNOT10, TFAP4, PGM3, OR4N2, NUP58, UMPS, IGF2BP3, SLC20A2, CWC25, CPAMD8, PMM2, ANP32E, PEF1, JUND, AHCYL1, OR2A1, FAAP20, EIF4E2, SIMC1, ODAD1, KIF20A, EDRF1,
GNPNAT1, C19orf38, BRD8, TPRG1L, DET1, USP17L5, PLEKHN1, AAAS, OST4, ESPN, RHEB, RAB35, ZFR, RAC3, TLCD1, ATMIN, MCM10, TEAD1, GPI, KRAS, NAMPT, YTHDF2, EFR3A, RPL13A, SREK1,
TYMS, SPOCD1, VPS54, GTF2F1, TEAD4, CDCA3, GAS2L2

Gene set: KP-3
